Disease: Rafiq syndrome
Species: Rattus norvegicus
Database: Alliance of Genome Resources disease annotations
Description: An autosomal recessive intellectual developmental disorder that is characterized by variably impaired intellectual and motor development, a characteristic facial dysmorphism, truncal obesity, and hypotonia and that has material basis in homozygous mutation in the MAN1B1 gene on chromosome 9q34.
Identifier: DOID:0081097
Synonyms: CDG2U; MAN1B1-CDG; MAN1B1-RELATED CONDITION; MAN1B1-RELATED DISORDER; Mental Retardation, Autosomal Recessive 15; MRT15
Parent terms: is a autosomal recessive intellectual developmental disorder
Evidence codes: IEA electronic annotation

Associated genes (1):
- Man1b1 (mannosidase, alpha, class 1B, member 1): implicated via orthology, IEA based on MAN1B1 (Hsa)
